prostaglandin F synthase activity
Mus musculus, Gene Ontology annotations

Catalysis of the reaction: NADP+ + prostaglandin F2alpha = H+ + NADPH + prostaglandin D2.

Identifier: GO:0047017
Parent terms: is a oxidoreductase activity, acting on the CH-OH group of donors, NAD or NADP as acceptor
Aspect: molecular function
Evidence codes: IBA biological aspect of ancestor; IMP mutant phenotype; ISO sequence orthology

Genes annotated directly (1):
- Prxl2b (peroxiredoxin like 2B): enables, IMP PMID:18006499; IBA

Genes annotated directly: enables, ISO (9):
- Akr1c14 (aldo-keto reductase family 1, member C14)
- Akr1c13 (aldo-keto reductase family 1, member C13)
- Akr1c19 (aldo-keto reductase family 1, member C19)
- Akr1c20 (aldo-keto reductase family 1, member C20)
- Akr1cl (aldo-keto reductase family 1, member C-like)
- Akr1c6 (aldo-keto reductase family 1, member C6)
- Akr1c18 (aldo-keto reductase family 1, member C18)
- Akr1c12 (aldo-keto reductase family 1, member C12)
- Akr1c21 (aldo-keto reductase family 1, member C21)
